TSHZ2 (Homo sapiens): relations recorded in curated interaction databases

TSHZ2 interacts with APBB1 (BioGRID) [PMID 19343227]; BACH2 (IntAct/BioGRID) [PMID 32296183]; CCDC57 (IntAct/BioGRID) [PMID 32296183]; CCDC88B (IntAct/BioGRID) [PMID 32296183]; CNTROB (IntAct/BioGRID) [PMID 32296183]; COG3 (IntAct/BioGRID) [PMID 32296183]; CRACR2B (IntAct/BioGRID) [PMID 32296183]; GIGYF1 (IntAct/BioGRID) [PMID 32296183]; GOLGA2 (IntAct/BioGRID) [PMID 32296183]; GRIPAP1 (IntAct/BioGRID) [PMID 32296183]; HNRNPH1 (BioGRID) [PMID 26760575]; HNRNPL (BioGRID) [PMID 28611215]; JUP (BioGRID) [PMID 33961781]; MCC (IntAct/BioGRID) [PMID 32296183]; MTA1 (BioGRID) [PMID 33961781]; NDUFA12 (BioGRID) [PMID 33961781]; NDUFS4 (BioGRID) [PMID 33961781]; NDUFV3 (BioGRID) [PMID 33961781]; PBX1 (BioGRID) [PMID 33961781]; PHAF1 (IntAct/BioGRID) [PMID 32296183]; PIBF1 (BioGRID) [PMID 32296183]; PNMA1 (IntAct/BioGRID) [PMID 32296183]; PYCARD (IntAct/BioGRID) [PMID 24407287]; RABEP1 (IntAct/BioGRID) [PMID 32296183]; RINT1 (IntAct/BioGRID) [PMID 32296183].
TSHZ2 interacts with SPOP (BioGRID) [PMID 33961781]; SPTA1 (IntAct/BioGRID) [PMID 32296183]; TFIP11 (IntAct/BioGRID) [PMID 32296183]; TRAF1 (IntAct/BioGRID) [PMID 32296183]; TRAF2 (IntAct/BioGRID) [PMID 32296183]; TSHZ1 (BioGRID) [PMID 33961781]; UBE2I (BioGRID) [PMID 15561718]; VIRMA (BioGRID) [PMID 29507755].